Organism: Homo sapiens
Source: Enrichr library Rare Diseases AutoRIF Gene Lists
Set type: genes associated with a disease
Resource: https://amp.pharm.mssm.edu/geneshot/

Genes (132):
- NGF (nerve growth factor)
- IKBKG (inhibitor of nuclear factor kappa B kinase regulatory subunit gamma)
- CCNO (cyclin O)
- MX1 (MX dynamin like GTPase 1)
- TNFRSF13B (TNF receptor superfamily member 13B)
- MTOR (mechanistic target of rapamycin kinase)
- CD70 (CD70 molecule)
- TNFSF4 (TNF superfamily member 4)
- ADM (adrenomedullin)
- MLH1 (mutL homolog 1)
- ERG (ETS transcription factor ERG)
- RNF31 (ring finger protein 31)
- APOBEC2 (apolipoprotein B mRNA editing enzyme catalytic subunit 2)
- GAL (galanin and GMAP prepropeptide)
- CD5 (CD5 molecule)
- ZAN (zonadhesin)
- IRF8 (interferon regulatory factor 8)
- IKBKB (inhibitor of nuclear factor kappa B kinase subunit beta)
- CD19 (CD19 molecule)
- C6 (complement C6)
- CD2 (CD2 molecule)
- CD86 (CD86 molecule)
- CD40LG (CD40 ligand)
- ID2 (inhibitor of DNA binding 2)
- CHUK (component of inhibitor of nuclear factor kappa B kinase complex)
- TRAF3IP2 (TRAF3 interacting protein 2)
- COIL (coilin)
- SH2D1A (SH2 domain containing 1A)
- TRAF3 (TNF receptor associated factor 3)
- SWAP70 (switching B cell complex subunit SWAP70)
- GLA (galactosidase alpha)
- EDA (ectodysplasin A)
- RPE (ribulose-5-phosphate-3-epimerase)
- TFE3 (transcription factor binding to IGHM enhancer 3)
- C2 (complement C2)
- MIB1 (MIB E3 ubiquitin protein ligase 1)
- LRBA (LPS responsive beige-like anchor protein)
- CD38 (CD38 molecule)
- PMS2 (PMS1 homolog 2, mismatch repair system component)
- ITCH (itchy E3 ubiquitin protein ligase)
- FASLG (Fas ligand)
- HP (haptoglobin)
- TFEB (transcription factor EB)
- PI3 (peptidase inhibitor 3)
- IL4 (interleukin 4)
- SRI (sorcin)
- APCS (amyloid P component, serum)
- TNF (tumor necrosis factor)
- C3 (complement C3)
- MYD88 (MYD88 innate immune signal transduction adaptor)
- TLR7 (toll like receptor 7)
- PIK3CD (phosphatidylinositol-4,5-bisphosphate 3-kinase catalytic subunit delta)
- MITF (melanocyte inducing transcription factor)
- BCR (BCR activator of RhoGEF and GTPase)
- NGFR (nerve growth factor receptor)
- OAT (ornithine aminotransferase)
- RAG2 (recombination activating 2)
- IRAK2 (interleukin 1 receptor associated kinase 2)
- SP100 (SP100 nuclear body protein)
- SHARPIN (SHANK associated RH domain interactor)
- MSH3 (mutS homolog 3)
- NFKBIA (NFKB inhibitor alpha)
- IL2RA (interleukin 2 receptor subunit alpha)
- ICOS (inducible T cell costimulator)
- AICDA (activation induced cytidine deaminase)
- HAX1 (HCLS1 associated protein X-1)
- XIAP (X-linked inhibitor of apoptosis)
- HLA-B (major histocompatibility complex, class I, B)
- RAD50 (RAD50 double strand break repair protein)
- NTM (neurotrimin)
- IRAK4 (interleukin 1 receptor associated kinase 4)
- TRAC (T cell receptor alpha constant)
- CD40 (CD40 molecule)
- CD28 (CD28 molecule)
- TNFSF8 (TNF superfamily member 8)
- IL6 (interleukin 6)
- CD27 (CD27 molecule)
- CYBB (cytochrome b-245 beta chain)
- NES (nestin)
- ATM (ATM serine/threonine kinase)
- IGHG3 (immunoglobulin heavy constant gamma 3 (G3m marker))
- APOBEC3G (apolipoprotein B mRNA editing enzyme catalytic subunit 3G)
- ADA (adenosine deaminase)
- C5 (complement C5)
- AGER (advanced glycosylation end-product specific receptor)
- RBCK1 (RANBP2-type and C3HC4-type zinc finger containing 1)
- SCT (secretin)
- PIK3CB (phosphatidylinositol-4,5-bisphosphate 3-kinase catalytic subunit beta)
- PAX5 (paired box 5)
- UNG (uracil DNA glycosylase)
- BAD (BCL2 associated agonist of cell death)
- BTK (Bruton tyrosine kinase)
- MSH6 (mutS homolog 6)
- FAS (Fas cell surface death receptor)
- MRE11 (MRE11 double strand break repair nuclease)
- PDK1 (pyruvate dehydrogenase kinase 1)
- GNAI2 (G protein subunit alpha i2)
- CD34 (CD34 molecule)
- FLT3 (fms related receptor tyrosine kinase 3)
- CD80 (CD80 molecule)
- ACTB (actin beta)
- TNFRSF4 (TNF receptor superfamily member 4)
- DCLRE1C (DNA cross-link repair 1C)
- CD69 (CD69 molecule)
- HLA-DRB1 (major histocompatibility complex, class II, DR beta 1)
- RAG1 (recombination activating 1)
- IL21R (interleukin 21 receptor)
- LTBR (lymphotoxin beta receptor)
- REL (REL proto-oncogene, NF-kB subunit)
- NODAL (nodal growth differentiation factor)
- HOXC4 (homeobox C4)
- PTEN (phosphatase and tensin homolog)
- TNFRSF9 (TNF receptor superfamily member 9)
- APOBEC1 (apolipoprotein B mRNA editing enzyme catalytic subunit 1)
- HLA-A (major histocompatibility complex, class I, A)
- MEN1 (menin 1)
- SERPING1 (serpin family G member 1)
- KIT (KIT proto-oncogene, receptor tyrosine kinase)
- MSRB1 (methionine sulfoxide reductase B1)
- CD14 (CD14 molecule)
- PSMG2 (proteasome assembly chaperone 2)
- IKBKE (inhibitor of nuclear factor kappa B kinase subunit epsilon)
- IL10 (interleukin 10)
- MSH2 (mutS homolog 2)
- IL2 (interleukin 2)
- RAD52 (RAD52 DNA repair protein)
- FOXP3 (forkhead box P3)
- RELA (RELA proto-oncogene, NF-kB subunit)
- RET (ret proto-oncogene)
- GNAI3 (G protein subunit alpha i3)
- PIK3R1 (phosphoinositide-3-kinase regulatory subunit 1)
- CD4 (CD4 molecule)

Gene list: Immunodeficiency with hyper IgM type 2
